Organism: Homo sapiens
Source: miEAA, TransmiR Transcription factors precursor

microRNAs (643):
hsa-let-7a-1, hsa-let-7a-2, hsa-let-7c, hsa-let-7d, hsa-let-7f-1, hsa-let-7g, hsa-mir-100, hsa-mir-101-2, hsa-mir-10393, hsa-mir-10395, hsa-mir-10396a, hsa-mir-10397, hsa-mir-10399, hsa-mir-103a-2, hsa-mir-10400, hsa-mir-10523, hsa-mir-10525, hsa-mir-10526, hsa-mir-106b, hsa-mir-11401, hsa-mir-1178, hsa-mir-1180, hsa-mir-1182, hsa-mir-1200, hsa-mir-1207,
hsa-mir-1208, hsa-mir-12115, hsa-mir-12118, hsa-mir-12119, hsa-mir-12122, hsa-mir-12125, hsa-mir-12126, hsa-mir-12128, hsa-mir-12133, hsa-mir-12135, hsa-mir-12136, hsa-mir-1226, hsa-mir-1227, hsa-mir-1229, hsa-mir-1237, hsa-mir-1243, hsa-mir-1244-1, hsa-mir-1250, hsa-mir-1255a, hsa-mir-125b-1, hsa-mir-125b-2, hsa-mir-126, hsa-mir-1260b, hsa-mir-1269b, hsa-mir-1276,
hsa-mir-128-1, hsa-mir-1288, hsa-mir-1290, hsa-mir-1291, hsa-mir-1293, hsa-mir-1296, hsa-mir-1297, hsa-mir-1302-5, hsa-mir-1302-7, hsa-mir-1303, hsa-mir-1304, hsa-mir-1306, hsa-mir-130b, hsa-mir-133a-1, hsa-mir-135b, hsa-mir-137, hsa-mir-139, hsa-mir-140, hsa-mir-141, hsa-mir-144, hsa-mir-145, hsa-mir-146a, hsa-mir-148b, hsa-mir-149, hsa-mir-151a,
hsa-mir-153-1, hsa-mir-1537, hsa-mir-154, hsa-mir-155, hsa-mir-181a-1, hsa-mir-181b-1, hsa-mir-181c, hsa-mir-181d, hsa-mir-1825, hsa-mir-185, hsa-mir-1908, hsa-mir-190a, hsa-mir-190b, hsa-mir-1910, hsa-mir-1913, hsa-mir-1914, hsa-mir-193b, hsa-mir-194-1, hsa-mir-197, hsa-mir-1972-1, hsa-mir-1972-2, hsa-mir-199a-2, hsa-mir-200c, hsa-mir-204, hsa-mir-21,
hsa-mir-210, hsa-mir-211, hsa-mir-2116, hsa-mir-2117, hsa-mir-214, hsa-mir-215, hsa-mir-216a, hsa-mir-218-1, hsa-mir-218-2, hsa-mir-219a-1, hsa-mir-22, hsa-mir-2278, hsa-mir-2355, hsa-mir-23a, hsa-mir-23b, hsa-mir-24-1, hsa-mir-24-2, hsa-mir-2467, hsa-mir-25, hsa-mir-2682, hsa-mir-27a, hsa-mir-27b, hsa-mir-28, hsa-mir-296, hsa-mir-298,
hsa-mir-29b-2, hsa-mir-29c, hsa-mir-301a, hsa-mir-301b, hsa-mir-3064, hsa-mir-30b, hsa-mir-30c-1, hsa-mir-30e, hsa-mir-31, hsa-mir-3115, hsa-mir-3116-1, hsa-mir-3117, hsa-mir-3122, hsa-mir-3125, hsa-mir-3126, hsa-mir-3130-2, hsa-mir-3134, hsa-mir-3142, hsa-mir-3143, hsa-mir-3146, hsa-mir-3148, hsa-mir-3150a, hsa-mir-3150b, hsa-mir-3151, hsa-mir-3153,
hsa-mir-3156-1, hsa-mir-3156-2, hsa-mir-3158-1, hsa-mir-3159, hsa-mir-3160-1, hsa-mir-3161, hsa-mir-3162, hsa-mir-3163, hsa-mir-3165, hsa-mir-3173, hsa-mir-3174, hsa-mir-3175, hsa-mir-3176, hsa-mir-3181, hsa-mir-3183, hsa-mir-3184, hsa-mir-3188, hsa-mir-3189, hsa-mir-3190, hsa-mir-3191, hsa-mir-3193, hsa-mir-3194, hsa-mir-3196, hsa-mir-3197, hsa-mir-3198-2,
hsa-mir-320b-2, hsa-mir-320c-2, hsa-mir-324, hsa-mir-326, hsa-mir-328, hsa-mir-330, hsa-mir-337, hsa-mir-338, hsa-mir-339, hsa-mir-33a, hsa-mir-342, hsa-mir-34a, hsa-mir-3609, hsa-mir-3611, hsa-mir-3614, hsa-mir-3618, hsa-mir-3620, hsa-mir-3646, hsa-mir-3648-2, hsa-mir-3649, hsa-mir-3650, hsa-mir-3651, hsa-mir-3652, hsa-mir-3654, hsa-mir-3655,
hsa-mir-3657, hsa-mir-3658, hsa-mir-365a, hsa-mir-3660, hsa-mir-3661, hsa-mir-3663, hsa-mir-3667, hsa-mir-3675, hsa-mir-369, hsa-mir-3691, hsa-mir-3692, hsa-mir-377, hsa-mir-378h, hsa-mir-378j, hsa-mir-3909, hsa-mir-3916, hsa-mir-3917, hsa-mir-3921, hsa-mir-3922, hsa-mir-3926-1, hsa-mir-3926-2, hsa-mir-3934, hsa-mir-3935, hsa-mir-3938, hsa-mir-3940,
hsa-mir-3941, hsa-mir-3942, hsa-mir-3943, hsa-mir-3945, hsa-mir-3973, hsa-mir-409, hsa-mir-410, hsa-mir-412, hsa-mir-422a, hsa-mir-423, hsa-mir-4252, hsa-mir-4257, hsa-mir-4258, hsa-mir-4260, hsa-mir-4263, hsa-mir-4276, hsa-mir-4279, hsa-mir-4280, hsa-mir-4282, hsa-mir-4284, hsa-mir-4287, hsa-mir-4289, hsa-mir-4290, hsa-mir-4293, hsa-mir-4295,
hsa-mir-4296, hsa-mir-4298, hsa-mir-4301, hsa-mir-4304, hsa-mir-4307, hsa-mir-4310, hsa-mir-4312, hsa-mir-4325, hsa-mir-4329, hsa-mir-4420, hsa-mir-4421, hsa-mir-4423, hsa-mir-4425, hsa-mir-4433a, hsa-mir-4434, hsa-mir-4435-1, hsa-mir-4435-2, hsa-mir-4439, hsa-mir-4440, hsa-mir-4441, hsa-mir-4442, hsa-mir-4444-1, hsa-mir-4449, hsa-mir-4451, hsa-mir-4458,
hsa-mir-4463, hsa-mir-4470, hsa-mir-4479, hsa-mir-4482, hsa-mir-4483, hsa-mir-4485, hsa-mir-4488, hsa-mir-4489, hsa-mir-4491, hsa-mir-4496, hsa-mir-4498, hsa-mir-4499, hsa-mir-4504, hsa-mir-4505, hsa-mir-4506, hsa-mir-4510, hsa-mir-4511, hsa-mir-4517, hsa-mir-4518, hsa-mir-451a, hsa-mir-451b, hsa-mir-4521, hsa-mir-4522, hsa-mir-4525, hsa-mir-4530,
hsa-mir-454, hsa-mir-4634, hsa-mir-4635, hsa-mir-4638, hsa-mir-4639, hsa-mir-4640, hsa-mir-4642, hsa-mir-4645, hsa-mir-4647, hsa-mir-4653, hsa-mir-4657, hsa-mir-4658, hsa-mir-4659a, hsa-mir-4663, hsa-mir-4666a, hsa-mir-4669, hsa-mir-4676, hsa-mir-4685, hsa-mir-4688, hsa-mir-4690, hsa-mir-4691, hsa-mir-4695, hsa-mir-4698, hsa-mir-4703, hsa-mir-4709,
hsa-mir-4710, hsa-mir-4713, hsa-mir-4720, hsa-mir-4724, hsa-mir-4726, hsa-mir-4729, hsa-mir-4732, hsa-mir-4738, hsa-mir-4739, hsa-mir-4742, hsa-mir-4745, hsa-mir-4747, hsa-mir-4748, hsa-mir-4749, hsa-mir-4751, hsa-mir-4753, hsa-mir-4756, hsa-mir-4758, hsa-mir-4761, hsa-mir-4765, hsa-mir-4766, hsa-mir-4769, hsa-mir-4773-1, hsa-mir-4775, hsa-mir-4776-1,
hsa-mir-4776-2, hsa-mir-4777, hsa-mir-4779, hsa-mir-4787, hsa-mir-4795, hsa-mir-4796, hsa-mir-4799, hsa-mir-4800, hsa-mir-4804, hsa-mir-483, hsa-mir-486-1, hsa-mir-489, hsa-mir-493, hsa-mir-496, hsa-mir-4999, hsa-mir-5004, hsa-mir-5006, hsa-mir-5008, hsa-mir-5047, hsa-mir-5087, hsa-mir-5088, hsa-mir-5093, hsa-mir-511, hsa-mir-5187, hsa-mir-5191,
hsa-mir-5197, hsa-mir-541, hsa-mir-544b, hsa-mir-548aj-1, hsa-mir-548aq, hsa-mir-548av, hsa-mir-548ax, hsa-mir-548bb, hsa-mir-548c, hsa-mir-548e, hsa-mir-548h-3, hsa-mir-548h-5, hsa-mir-548k, hsa-mir-548l, hsa-mir-548s, hsa-mir-548u, hsa-mir-548v, hsa-mir-548x-2, hsa-mir-548z, hsa-mir-549a, hsa-mir-551a, hsa-mir-554, hsa-mir-5572, hsa-mir-5582, hsa-mir-5584,
hsa-mir-5585, hsa-mir-5587, hsa-mir-559, hsa-mir-5590, hsa-mir-568, hsa-mir-5684, hsa-mir-5689, hsa-mir-569, hsa-mir-5690, hsa-mir-5692b, hsa-mir-5692c-2, hsa-mir-5696, hsa-mir-5697, hsa-mir-570, hsa-mir-5700, hsa-mir-5702, hsa-mir-5706, hsa-mir-571, hsa-mir-576, hsa-mir-578, hsa-mir-580, hsa-mir-582, hsa-mir-583, hsa-mir-584, hsa-mir-585,
hsa-mir-587, hsa-mir-591, hsa-mir-593, hsa-mir-597, hsa-mir-600, hsa-mir-601, hsa-mir-604, hsa-mir-606, hsa-mir-6072, hsa-mir-6073, hsa-mir-6076, hsa-mir-6077, hsa-mir-6079, hsa-mir-6081, hsa-mir-6085, hsa-mir-609, hsa-mir-6090, hsa-mir-612, hsa-mir-6124, hsa-mir-6125, hsa-mir-6132, hsa-mir-6133, hsa-mir-6134, hsa-mir-614, hsa-mir-616,
hsa-mir-6165, hsa-mir-617, hsa-mir-618, hsa-mir-619, hsa-mir-621, hsa-mir-623, hsa-mir-625, hsa-mir-629, hsa-mir-635, hsa-mir-636, hsa-mir-637, hsa-mir-638, hsa-mir-639, hsa-mir-640, hsa-mir-642a, hsa-mir-647, hsa-mir-649, hsa-mir-6499, hsa-mir-6500, hsa-mir-6501, hsa-mir-6504, hsa-mir-6506, hsa-mir-6510, hsa-mir-6511a-2, hsa-mir-6512,
hsa-mir-6515, hsa-mir-6516, hsa-mir-6529, hsa-mir-653, hsa-mir-656, hsa-mir-657, hsa-mir-658, hsa-mir-661, hsa-mir-663a, hsa-mir-665, hsa-mir-671, hsa-mir-6715a, hsa-mir-6717, hsa-mir-6719, hsa-mir-6721, hsa-mir-6727, hsa-mir-6728, hsa-mir-6729, hsa-mir-6730, hsa-mir-6731, hsa-mir-6732, hsa-mir-6735, hsa-mir-6737, hsa-mir-6738, hsa-mir-6741,
hsa-mir-6742, hsa-mir-6745, hsa-mir-6746, hsa-mir-6748, hsa-mir-6749, hsa-mir-6750, hsa-mir-6751, hsa-mir-6752, hsa-mir-6753, hsa-mir-6754, hsa-mir-6756, hsa-mir-6758, hsa-mir-6759, hsa-mir-6761, hsa-mir-6762, hsa-mir-6766, hsa-mir-6767, hsa-mir-6770-3, hsa-mir-6771, hsa-mir-6772, hsa-mir-6775, hsa-mir-6778, hsa-mir-6779, hsa-mir-6782, hsa-mir-6783,
hsa-mir-6784, hsa-mir-6785, hsa-mir-6786, hsa-mir-6789, hsa-mir-6791, hsa-mir-6793, hsa-mir-6794, hsa-mir-6796, hsa-mir-6798, hsa-mir-6799, hsa-mir-6801, hsa-mir-6809, hsa-mir-6810, hsa-mir-6811, hsa-mir-6812, hsa-mir-6814, hsa-mir-6817, hsa-mir-6819, hsa-mir-6821, hsa-mir-6823, hsa-mir-6825, hsa-mir-6827, hsa-mir-6829, hsa-mir-6832, hsa-mir-6833,
hsa-mir-6835, hsa-mir-6836, hsa-mir-6838, hsa-mir-6839, hsa-mir-6840, hsa-mir-6842, hsa-mir-6843, hsa-mir-6847, hsa-mir-6851, hsa-mir-6854, hsa-mir-6855, hsa-mir-6856, hsa-mir-6859-1, hsa-mir-6860, hsa-mir-6864, hsa-mir-6865, hsa-mir-6869, hsa-mir-6871, hsa-mir-6872, hsa-mir-6874, hsa-mir-6875, hsa-mir-6876, hsa-mir-6877, hsa-mir-6878, hsa-mir-6879,
hsa-mir-6883, hsa-mir-6884, hsa-mir-6886, hsa-mir-6887, hsa-mir-6889, hsa-mir-6890, hsa-mir-6891, hsa-mir-6892, hsa-mir-6893, hsa-mir-7-1, hsa-mir-7106, hsa-mir-7109, hsa-mir-711, hsa-mir-7110, hsa-mir-7111, hsa-mir-7113, hsa-mir-7150, hsa-mir-7153, hsa-mir-7156, hsa-mir-7159, hsa-mir-7160, hsa-mir-7161, hsa-mir-744, hsa-mir-760, hsa-mir-761,
hsa-mir-762, hsa-mir-769, hsa-mir-7706, hsa-mir-7844, hsa-mir-7845, hsa-mir-7846, hsa-mir-7847, hsa-mir-7848, hsa-mir-7849, hsa-mir-7850, hsa-mir-7854, hsa-mir-7855, hsa-mir-7973-1, hsa-mir-7973-2, hsa-mir-7974, hsa-mir-7976, hsa-mir-7978, hsa-mir-8052, hsa-mir-8055, hsa-mir-8062, hsa-mir-8064, hsa-mir-8066, hsa-mir-8067, hsa-mir-8082, hsa-mir-8085,
hsa-mir-8086, hsa-mir-873, hsa-mir-874, hsa-mir-887, hsa-mir-922, hsa-mir-93, hsa-mir-933, hsa-mir-936, hsa-mir-938, hsa-mir-942, hsa-mir-944, hsa-mir-9851, hsa-mir-9898, hsa-mir-9902-1, hsa-mir-9902-2, hsa-mir-9983, hsa-mir-9986, hsa-mir-99a

microRNA set: FOS
